# toll-like receptor 9 signaling pathway

Organism: Homo sapiens
Source: Gene Ontology annotations
Aspect: biological process
Evidence codes: IBA biological aspect of ancestor; IDA direct assay; IEA electronic annotation; IMP mutant phenotype; ISS sequence or structural similarity; TAS traceable author statement

The series of molecular signals initiated by a ligand binding to the endolysosomal toll-like receptor 9.

Genes annotated directly (12):
- IRF5 (interferon regulatory factor 5): involved in, IDA PMID:23616277
- TNIP2 (TNFAIP3 interacting protein 2): involved in, ISS; IEA
- NR1H4 (nuclear receptor subfamily 1 group H member 4): involved in, IEA
- PIK3AP1 (phosphoinositide-3-kinase adaptor protein 1): involved in, ISS; IEA
- HAVCR2 (hepatitis A virus cellular receptor 2): involved in, IEA
- TLR9 (toll like receptor 9): involved in, IDA PMID:23857366; IEA
- IRAK4 (interleukin 1 receptor associated kinase 4): involved in, IMP PMID:16286015; TAS
- IRAK1 (interleukin 1 receptor associated kinase 1): involved in, IMP PMID:18824541; TAS
- EPG5 (ectopic P-granules 5 autophagy tethering factor): acts upstream of positive effect, IMP PMID:29130391
- TRAF6 (TNF receptor associated factor 6): involved in, IDA PMID:18824541
- MYD88 (MYD88 innate immune signal transduction adaptor): involved in, IDA PMID:40980882
- UNC93B1 (unc-93B1 regulator of TLR signaling): involved in, IMP PMID:19006693; ISS; IBA; IEA

Identifier: GO:0034162
Synonyms: TLR9 signaling pathway; toll-like receptor 9 signalling pathway
Parent terms: is a endolysosomal toll-like receptor signaling pathway
